Organism: Mus musculus
Source: Alliance of Genome Resources disease annotations
Evidence codes: IEA electronic annotation

Associated genes (2):
- Mbp (myelin basic protein): marker via orthology, IEA based on Mbp (Rno)
- Tnf (tumor necrosis factor): marker via orthology, IEA based on TNF (Hsa) | implicated via orthology, IEA based on Tnf (Rno)

Disease: periventricular leukomalacia
Degeneration of white matter adjacent to the CEREBRAL VENTRICLES following cerebral hypoxia or BRAIN ISCHEMIA in neonates. The condition primarily affects white matter in the perfusion zone between superficial and deep branches of the MIDDLE CEREBRAL ARTERY. Clinical manifestations include VISION DISORDERS; CEREBRAL PALSY; PARAPLEGIA; SEIZURES; and cognitive disorders. (From Adams et al., Principles of Neurology, 6th ed, p1021; Joynt, Clinical Neurology, 1997, Ch4, pp30-1)
Identifier: DOID:13088
Synonyms: Cystic Periventricular Leukomalacia; cystic periventricular leukomalacias; Neonatal Cerebral Leukomalacia; Periventricular Encephalomalacia; Periventricular Encephalomalacias; Periventricular Leucomalacia
Parent terms: is a encephalomalacia; is a cerebrovascular disease; is a Premature Infant Diseases
